Organism: Homo sapiens
Source: Enrichr library PFOCR Pathways 2023
Set type: genes read from a pathway figure of a published paper
Resource: https://pfocr.wikipathways.org/

Genes (11):
- LATS2 (large tumor suppressor kinase 2)
- TNF (tumor necrosis factor)
- IRAK1 (interleukin 1 receptor associated kinase 1)
- LATS1 (large tumor suppressor kinase 1)
- CXCL2 (C-X-C motif chemokine ligand 2)
- TAFAZZIN (tafazzin, phospholipid-lysophospholipid transacylase)
- CXCL1 (C-X-C motif chemokine ligand 1)
- CGAS (cyclic GMP-AMP synthase)
- MST1 (macrophage stimulating 1)
- IRF3 (interferon regulatory factor 3)
- MYD88 (MYD88 innate immune signal transduction adaptor)

Set: PMC6269503 F1
Study: PMC6269503
